Organism: Homo sapiens
Source: ChEA3 tissue library, adipose
Content: genes co-expressed with the factor in samples of this tissue

Co-expressed genes (300):
ZNF579, SIRT6, AKT1S1, TMEM115, SDF4, DDA1, RTL8C, GPR137, ZNF628, TMEM250, SYDE1, YIPF2, TMUB1, MAP2K2, COMT, ARHGDIA, TMEM79, ZNF408, TMEM240, AJM1, UBALD1, EFEMP2, EMD, SLC39A13, C11orf68,
DOHH, KLHL17, CPTP, PRAF2, RFNG, JOSD2, UBE2J2, ARSA, ZNF768, TCF3, SCAMP4, PIP5K1C, SELENOM, GPAA1, SLC35A2, C11orf24, SCYL1, WIZ, MPG, ADAT3, LMAN2, SSR4P1, SLC75A1, SPRN, SPSB2,
CHID1, FAM234A, YIF1A, THAP8, DAPK3, IDUA, EVI5L, SMPD1, TSC22D4, GPC1, TAX1BP3, IRF2BP1, MOSPD3, YIF1B, TRMT61A, MBD3, FBXW9, ZMYND19, GNA11, CHMP1A, TOLLIP, FAAP100, CCDC137, CHST14, ADAMTS13,
PTDSS2, SF3A2, SPATA2, GIPC1, BTBD2, AP2S1, POFUT2, MEN1, RNF187, HSPB1, SPINDOC, SH3GL1, RBM42, MGAT4B, B4GALT2, RHOD, B3GAT3, RP4-583P15.15, ZNF784, CDC42EP1, HSD11B1L, ZNF598, MLLT1, YIPF3, SCARF2,
NSMF, CBX8, ENTREP3, SEC13, RTL8B, CSNK1G2, ELK1, B3GALT6, ARHGAP39, ZNF668, BSG, REXO4, VKORC1, PPP5C, MOGS, FAM53A, ZNF865, UBXN6, SCAF1, TAF6, SIGMAR1, CTU1, SPATC1L, BLOC1S4, POP7,
MLST8, RPUSD1, KIAA2013, UCN, CAVIN3, SAMD1, SMARCD3, SLC35B2, FBXL12, CUTA, ARFGAP1, NRSN2, U2AF2, ABHD16B, PIGQ, AGPAT1, RAVER1, UBTD1, ETV2, HOMER3, LRP10, CPLANE2, ZDHHC8, PRR22, CCDC102A,
ZFPL1, TRAF7, AP2A1, CDC42EP5, IKBKG, TSPAN17, MRM1, PGAP6, MIF, RHBDL1, DVL1, ZNF319, CERCAM, MLF2, SOX12, SLC39A3, CCDC106, SF3B4, SGTA, CORO1B, PIK3R2, ENTR1, NICOL1, SERPINH1, SLC45A1,
PLOD3, SLX9, ALG3, MZT2B, CUEDC1, PRKCSH, STRN4, SAC3D1, SCAMP3, TPRA1, COPE, NDOR1, ADAMTS7, TM9SF1, GEMIN7, CTB-50L17.10, TEKTIP1, C1QTNF12, RABAC1, WDR5, RER1, NT5DC2, SIX5, BAX, A4GALT,
SLC67A1, CARM1, FASTK, FAM89B, LIME1, LRFN4, CANT1, CBX4, HSPBP1, SDHAF1, EMC6, DNLZ, CHPF2, KPTN, AC018755.16, ZNF787, ZYX, RPLP1, SLC38A10, NTMT1, SSBP4, RNH1, PAXX, GJD3, SLC1A5,
NCDN, PUF60, NAGLU, BCAR1, NACC1, DNAJC30, RIC8A, SHISA4, MBOAT7, SH3BP5L, EVA1B, RBCK1, RABEP2, LMF2, ATG4B, TSR3, PGLS, PPP6R1, SSR4, ZNF581, FKRP, CNP, MYDGF, CDC34, ZNHIT2,
EFNA4, SLC33A2, NAT14, LIN7B, FDX2, IRAK1, AC112497.1, FNDC10, SMPD4, SLC52A2, MIB2, INPPL1, MAP3K10, CFAP184, TMEM161A, CDR2L, ARHGEF18, MRPL28, COLGALT1, RHBDD3, ROGDI, MMP17, TRAF2, TADA3, SLC27A4,
RP13-608F4.5, LOXL1, TBL3, ATP13A1, MRPL4, TMEM198, RP11-196G11.1, ADCK5, ACD, NELFB, KLC2, RNF208, NUDT16L1, MARVELD1, ZBTB12, ERCC2, BEX3, PHF23, TBCB, CACTIN, PIERCE1, B3GNT8, MRPL38, PHPT1, TNFRSF1A

Transcription factor: MYPOP (Myb related transcription factor, partner of profilin)
